# CLEC2D

Organism: Homo sapiens
Source: Enrichr library BioPlex 2017
Set type: proteins that physically interact with the named protein or belong to its complex
Resource: http://bioplex.hms.harvard.edu/

Genes (73):
- INTS4 (integrator complex subunit 4)
- GP1BB (glycoprotein Ib platelet subunit beta)
- FRMD5 (FERM domain containing 5)
- ADGRL1 (adhesion G protein-coupled receptor L1)
- SLC25A6 (solute carrier family 25 member 6)
- DYNC2LI1 (dynein cytoplasmic 2 light intermediate chain 1)
- ENTREP3 (endosomal transmembrane epsin interactor 3)
- TM9SF1 (transmembrane 9 superfamily member 1)
- TMEM9B (TMEM9 domain family member B)
- ATP8B2 (ATPase phospholipid transporting 8B2)
- POMGNT1 (protein O-linked mannose N-acetylglucosaminyltransferase 1 (beta 1,2-))
- XYLT2 (xylosyltransferase 2)
- SLC67A1 (solute carrier family 67 member 1)
- SLC39A1 (solute carrier family 39 member 1)
- COLEC12 (collectin subfamily member 12)
- LCLAT1 (lysocardiolipin acyltransferase 1)
- ADGRL3 (adhesion G protein-coupled receptor L3)
- ARV1 (ARV1 fatty acid homeostasis modulator)
- ATP7A (ATPase copper transporting alpha)
- NXPE3 (neurexophilin and PC-esterase domain family member 3)
- ARFGEF3 (ARFGEF family member 3)
- CHPT1 (choline phosphotransferase 1)
- LSR (lipolysis stimulated lipoprotein receptor)
- SV2A (synaptic vesicle glycoprotein 2A)
- ATP7B (ATPase copper transporting beta)
- C17orf75 (chromosome 17 open reading frame 75)
- MT-ND5 (mitochondrially encoded NADH dehydrogenase 5)
- KIAA1586 (KIAA1586)
- TMEM184B (transmembrane protein 184B)
- FAM3C (FAM3 metabolism regulating signaling molecule C)
- TMEM120A (transmembrane protein 120A)
- FANCL (FA complementation group L)
- SLC22A23 (solute carrier family 22 member 23)
- SLC2A8 (solute carrier family 2 member 8)
- LMBR1 (limb development membrane protein 1)
- ABCB8 (ATP binding cassette subfamily B member 8)
- STARD3 (StAR related lipid transfer domain containing 3)
- S1PR1 (sphingosine-1-phosphate receptor 1)
- FASTKD1 (FASTK mitochondrial RNA regulator 1)
- ATP12A (ATPase H+/K+ transporting non-gastric alpha2 subunit)
- ATF6B (activating transcription factor 6 beta)
- CANX (calnexin)
- ST6GALNAC3 (ST6 N-acetylgalactosaminide alpha-2,6-sialyltransferase 3)
- SLC7A3 (solute carrier family 7 member 3)
- CNTNAP3 (contactin associated protein family member 3)
- ATF6 (activating transcription factor 6)
- GLRB (glycine receptor beta)
- BACE2 (beta-secretase 2)
- ECEL1 (endothelin converting enzyme like 1)
- NLRX1 (NLR family member X1)
- PTPRU (protein tyrosine phosphatase receptor type U)
- TMEM120B (transmembrane protein 120B)
- GAS6 (growth arrest specific 6)
- ABCB6 (ATP binding cassette subfamily B member 6 (LAN blood group))
- SLC25A20 (solute carrier family 25 member 20)
- TMX4 (thioredoxin related transmembrane protein 4)
- ACTB (actin beta)
- DIPK1A (divergent protein kinase domain 1A)
- METTL9 (methyltransferase 9, His-X-His N1(pi)-histidine)
- NARS2 (asparaginyl-tRNA synthetase 2, mitochondrial)
- DNAJC1 (DnaJ heat shock protein family (Hsp40) member C1)
- SLC39A11 (solute carrier family 39 member 11)
- NETO2 (neuropilin and tolloid like 2)
- SUSD1 (sushi domain containing 1)
- SLC47A1 (solute carrier family 47 member 1)
- GPHRA (golgi pH regulator A)
- GPR50 (G protein-coupled receptor 50)
- EVI5L (ecotropic viral integration site 5 like)
- SLC19A2 (solute carrier family 19 member 2)
- FNDC3A (fibronectin type III domain containing 3A)
- TMEM68 (transmembrane protein 68)
- FAM8A1 (family with sequence similarity 8 member A1)
- LARGE2 (LARGE xylosyl- and glucuronyltransferase 2)
